Zalophus californianus: curated Gene Ontology annotations
Source: UniProt-GOA
Evidence codes: ISS sequence or structural similarity

cholesterol efflux (biological process, GO:0033344)
- APOE (Apolipoprotein E): involved in, ISS

chylomicron remnant clearance (biological process, GO:0034382)
- APOE: involved in, ISS

high-density lipoprotein particle assembly (biological process, GO:0034380)
- APOE: involved in, ISS

intermediate-density lipoprotein particle clearance (biological process, GO:0071831)
- APOE: involved in, ISS

lipoprotein biosynthetic process (biological process, GO:0042158)
- APOE: involved in, ISS

melanosome organization (biological process, GO:0032438)
- APOE: involved in, ISS

removal of superoxide radicals (biological process, GO:0019430)
- MB (Myoglobin): involved in, ISS

triglyceride-rich lipoprotein particle clearance (biological process, GO:0071830)
- APOE: involved in, ISS

very-low-density lipoprotein particle clearance (biological process, GO:0034447)
- APOE: involved in, ISS

cytoplasm (cellular component, GO:0005737)
- SRY (Sex-determining region Y protein): located in, ISS
- CRYAA (Alpha-crystallin A chain): located in, ISS

extracellular exosome (cellular component, GO:0070062)
- APOE: located in, ISS

extracellular matrix (cellular component, GO:0031012)
- APOE: located in, ISS

extracellular region (cellular component, GO:0005576)
- APOE: located in, ISS
- APOC1 (Apolipoprotein C-I): located in, ISS

extracellular vesicle (cellular component, GO:1903561)
- APOE: located in, ISS

high-density lipoprotein particle (cellular component, GO:0034364)
- APOE: part of, ISS

intermediate-density lipoprotein particle (cellular component, GO:0034363)
- APOE: part of, ISS

low-density lipoprotein particle (cellular component, GO:0034362)
- APOE: part of, ISS

mitochondrial inner membrane (cellular component, GO:0005743)
- MT-CYB (Cytochrome b): located in, ISS
- MT-ND4L (NADH-ubiquinone oxidoreductase chain 4L): located in, ISS

multivesicular body, internal vesicle (cellular component, GO:0097487)
- APOE: located in, ISS

nuclear speck (cellular component, GO:0016607)
- SRY: located in, ISS

nucleus (cellular component, GO:0005634)
- SRY: located in, ISS
- CRYAA: located in, ISS

respiratory chain complex I (cellular component, GO:0045271)
- MT-ND4L: part of, ISS

sarcoplasm (cellular component, GO:0016528)
- MB: located in, ISS

very-low-density lipoprotein particle (cellular component, GO:0034361)
- APOE: part of, ISS

NADH dehydrogenase (ubiquinone) activity (molecular function, GO:0008137)
- MT-ND4L: enables, ISS

heparan sulfate proteoglycan binding (molecular function, GO:0043395)
- APOE: enables, ISS

heparin binding (molecular function, GO:0008201)
- APOE: enables, ISS

identical protein binding (molecular function, GO:0042802)
- APOE: enables, ISS

low-density lipoprotein particle receptor binding (molecular function, GO:0050750)
- APOE: enables, ISS

nitrite reductase activity (molecular function, GO:0098809)
- MB: enables, ISS

oxygen carrier activity (molecular function, GO:0005344)
- MB: enables, ISS

peroxidase activity (molecular function, GO:0004601)
- MB: enables, ISS
